# ZXDB (zinc finger X-linked duplicated B)

Organism: Homo sapiens
Source: TFLink, small- and large-scale evidence

Targets (3104):
SHISA5, ARIH1, NUBP2, PPP2R3A, CHFR, CAMK2G, PEX13, MGAT1, VPS11, TARS2, DNTTIP2, DPF1, TUFM, PLXNB1, LIN52, KBTBD6, STX8, KPNA3, GPD1, ADORA2A, PGD, TRPC3, BMF, TRMT2A, DNAJC8,
TOMM7, LAMTOR3, TMEM170A, TIGD4, TTC7A, SEMA7A, VWA7, ARMC7, SNAP47, NEO1, TAFA2, CCDC136, CHKB, IRGQ, TSLIG2, MDM2, NOL9, GOLGA3, DDX19A, POLK, MLF2, SIRT6, CTSH, KAZALD1, IRF2BP2,
TOLLIP, TIFA, SEMA6D, TMEM131, RGS9BP, TSC22D4, CKB, PSMB1, COA5, COA4, INTS6, TRAF7, RPA2, CALCOCO1, ANG, SH3BP2, ZBTB45, ODAD3, CIAO3, PSTK, ZCCHC18, LIN28B, DTNA, MAPK4, NKAIN4,
PUS1, DENND2B, HOXD8, HACE1, COPZ1, UBE3C, STX6, RHBDD3, SLC36A1, ARFIP1, STAT6, GET3, ZNF791, PPP4R3A, SPOUT1, MAP2K2, PLPP1, ZNF827, SLC38A9, TTC5, PHF20, TFE3, RPS6KA5, MORC2, CREBRF,
FRMD5, SEPTIN2, TXLNG, PPP2R3B, PCYT2, VPS26B, ELOVL7, GLRX3, ZNF605, SENP8, PRKDC, ZBED4, UFD1, TSC2, ZNF697, MRPL21, APLN, MRPS23, PTPRA, PLPP6, IFT52, KDM1A, C2orf42, PDCD7, C8orf88,
MESD, SULF2, TAF1A, TTC1, C19orf47, ALKBH2, UTP15, TCF4, BDKRB2, HS3ST3A1, PSMD10, CHIC1, CBFB, PEX11G, ATAD1, CCDC33, CR1L, KANSL1L, ALDOA, SAV1, LUC7L, RCBTB2, ITPR2, NIT1, CHCT1,
PSIP1, RNF167, PDIK1L, LMF2, BRF2, THAP8, ZNF112, GADD45G, PSMA6, ATF2, CAMTA2, NEURL1B, WNT8A, IL10RB, ZNF549, LSM8, SKA3, DNAJC11, DLAT, CERCAM, MEX3C, GID8, WDR18, TXNDC5, PUS7L,
BAZ1B, NXT2, SMS, LIN9, ARL16, PPM1D, PPP1R12C, PAXX, HLA-DQA1, GRHL3, MRPS12, RASD2, ITGB1, ABCA5, ZNF688, PIK3R3, PGP, NFU1, NBEAL1, SUPT5H, UPF3B, TRIM15, PELO, NICN1, AOPEP,
DUSP22, PPP6C, NEDD4L, GALNTL5, CCNF, FGFR4, MYOF, CDC42SE1, SCLT1, LMBR1, INO80C, DAP, ADCK2, PWWP2A, ZNF521, ZNF622, GPHRB, KIF1A, MGAT4A, RPL26L1, FBXL9P, NAGLU, SRRD, ENTREP3, LAMP1,
GATC, DAG1, EXOC2, RRBP1, RBPMS, ACTR8, KRR1, MIS12, CNTNAP2, CCDC174, PLEKHH1, HDAC6, YTHDF1, MKNK2, P3H3, COQ4, TEFM, BBS10, ANO8, PSPH, DHPS, DRG2, PPP4R3B, FERMT2, MMS22L,
CYB5R4, BBC3, PPP1R16A, MIS18A, SMYD5, HDLBP, BOD1L1, ERCC3, MNAT1, CABLES2, TRAFD1, ZFAND2A, PDXK, ARL6, TAS1R1, HYKK, TRAPPC2B, AXL, CCBE1, SPEF2, DERL2, MRTFA, C12orf76, ZCWPW1, VCF1,
RFESD, TSSK6, GZF1, ZC3H6, YBX3, AKIP1, RPL18, MLLT1, RPLP1, POU3F1, MAOA, MAPKAPK3, LRRC8A, RANBP2, H1-2, ZBED8L, TMBIM1, GLUD1, MSANTD2, PTPDC1, KMT2B, MBD3L1, RPRD1B, DOK4, ZNF444,
AHCYL2, TIMM22, PSMG2, PEX3, CLDN4, PCED1A, PANX1, GNL3, CCNT1, HAPLN2, CCDC83, NDUFB1, TOMM6, NR2F6, SKIC8, ZDHHC17, IST1, PDE6D, EHMT1, IGFL4, ELAVL2, SELENON, NMNAT1, TOM1L1, CYB561A3,
FAM174C, THUMPD1, MRPL13, ASCC1, MCM9, PIKFYVE, KDELR2, LMNB1, ZNF879, SYMPK, SYNCRIP, CACHD1, NR4A3, RGS12, GAN, INHA, MPPE1, DDX55, HSD11B2, PYGO2, ADPRS, TRIM8, ZNF629, HSPA1B, EIF4ENIF1,
NEURL2, MLST8, FANCD2, AKNA, HEXIM1, CCDC8, EPHB4, RPL38, MAPK10, FAM228B, KRIT1, MOCS1, UTP6, METTL1, BICRA, DPYSL5, PRAF2, TMEM268, ZC3H10, ZCCHC24, ZNF547, NDUFV1, RCOR1, PPP6R1, EP300,
CEBPZ, OSMR, DUS2, NUCLEOLIN, CALM2, TGOLN2, WDR62, PPIB, RABGAP1L, GAA, CCAR2, RCAN1, UBALD1, GRN, YIPF2, SP8, LYRM2, STEEP1, PROCA1, ATAD3B, TMEM223, NDUFA11, CARHSP1, PPM1B, ZNF875,
ENO1, ARL4A, NMT1, ENTPD7, FAM185A, TRAF2, SNX1, SLC25A23, TFPT, MALSU1, DDX47, NMNAT3, C5orf47, C17orf75, TRIM7, FAM13A, AFMID, HELZ2, ZNF19, SLC38A2, OTULINL, PFKL, UBE2S, HES4, GUCD1,
XYLB, RAB11FIP3, ZNF284, MDN1, PGAP4, ZNF260, PHC1, FAAP20, ZNF396, FAIM, ZNF286A, RAMAC, GUK1, QARS1, PDE8A, DNAJB1, LNX2, ZNF513, EFEMP2, PABPC1, RND3, DIS3, USP34, PRUNE2, SGF29,
TIMM23, SH3RF2, NAPEPLD, RPUSD1, THOC1, EIF5A2, KRT18, SH3BGR, POC5, SMARCA2, SSNA1, ISG20L2, PRDX3, LETMD1, RUSC1, ANP32B, LSG1, TENT4A, CPSF2, LRRK2, PGBD4, RGS5, SLC33A1, METTL18, CCDC178,
NELFE, ELOVL1, SNRPD1, MYO9B, TMEM248, TRIT1, SREBF2, SBNO2, VPS25, NET1, TOP6BL, AIMP1, METTL25B, EFCAB13, UBE2F-SCLY, MCTP1, RAB30, ZDHHC7, RPS19BP1, ZNF226, ALG1L1P, HIVEP3, KIFC3, SSBP2, NSDHL,
ULK3, SLC35E2A, RANBP3, TSSK3, SLC35G1, AAGAB, S100A11, TXNRD1, HGS, OCIAD1, BMS1, UCKL1, RPL10, RAB3A, SEPTIN6, MLH1, SEMA4D, SPNS1, KIAA1586, ADAMTS20, ZNF397, SSBP1, NBPF19, PBRM1, CTNNA1,
UXT, SLC4A1AP, PTPN2, ASB3, COMMD9, PEX2, SERP1, ARID3A, GPKOW, RBM28, TRAPPC3, UTP14A, PIM1, KIF3B, WDFY3, KMT2D, ZNF391, MRPS31, MAP4, MARCHF9, ERLEC1, SEC24C, NRCAM, PIAS2, DNAI7,
HS2ST1, COPB2, TSFM, DNAAF4, ZNRD2, CCDC194, FEM1C, TOP2B, AK4, CAMSAP3, RPS6KB2, GSTO1, AP2S1, STAU2, RAD54L, GFPT2, FCF1, SETD6, TK2, IRF1, RAD50, CARS1, NOC4L, ZNF846, CYBA,
TRAPPC8, MIEN1, MRPL38, BDP1, CIAPIN1, ANKMY1, CFAP52, NAT10, PMEPA1, IGF2BP3, MRPL57, BICD2, PRORP, ISOC1, PMS2, HUS1, AMBRA1, SLC44A1, HSF2BP, PARK7, BMAL2, ZNF592, MGRN1, ELOB, FRS2,
HPS1, MTHFD1, STX16, ZBTB38, ZNF326, RAB20, TATDN1, VANGL1, IGF1R, HECTD4, KPNA1, TMEM138, G3BP2, ZCCHC8, VPS45, MZF1, TRAPPC2L, AKAP9, AARS2, PICALM, KCNAB2, H2AC11, MNT, USP32, PLK3,
CUL5, VPS29, ARID1B, ANKRD11, POGLUT3, SMARCC1, YAE1, RWDD1, CENPU, PAQR4, FES, RFK, DDIT4, ARID2, ERGIC3, KDM8, SPSB3, KCNK1, ZC3HC1, MYO6, KMT2E, NPC1, RUNX3, SAMM50, MIGA2,
GPATCH3, RNF25, TTC38, PPHLN1, HPS4, RASSF4, TIMM9, CCNB1IP1, REXO4, EPDR1, SPATA2L, RCE1, ACVR1, RMP64, POLR2E, CCDC163, DNM3, PFKP, ADAM15, RMDN3, TPGS2, ZC3H11A, GATAD2B, LATS2, SRA1,
ADAP2, WSB2, ZNF652, ARHGEF12, ANKRA2, GIPC1, FZD8, SLC30A5, PITX1, SAXO1, RC3H2, ZNF517, LYSET, CAMK2N1, PRKCI, SLC16A10, SEC22B, NDUFB7, SLC25A11, NEBL, FEM1A, TXNL4A, ZSCAN12, PRDX1, MAPKBP1,
THTPA, ANAPC2, COG2, RNF10, MICAL1, NCBP2AS2, ZSWIM7, SAP30BP, THOC7, ULBP1, KIF2A, ELMOD2, GIT2, DCAKD, HOXA10, ABL1, HMG20B, RPP38, SLC35E1, SMG7, IRF2, VWA5B2, MBOAT7, SRGAP3, MCAT,
PA2G4, RANBP9, HELLS, TBC1D22A, BCL7A, TBC1D2, RAB2A, TAS2R14, TCF7L1, TYW3, ZNF529, VAV3, SAMD14, TXNIP, TLE3, MRPL33, LIF, ZNF878, RAB4A, ENDOV, TM2D1, HIP1, SLC37A1, PHC3, SF3B6,
ZNF599, COA3, ICAM4, FZD1, CLEC16A, NME2, ALG3, PCTP, IRAK4, C19orf38, H2BC13, CCNG2, TAF12, GPRASP1, POFUT2, PSMC3, EEF1E1, NEIL1, UBA52, NR4A2, NOTCH2, IER3IP1, REV1, TMEM263, CBX3,
SLC25A45, BRCC3, CTSA, PCSK7, MAPK3, SOWAHC, H1-10, NREP, CSTF3, PARL, RASL11A, WRAP73, DLL4, BMP8B, XKR6, FTL, TMEM59L, PHF8, SCAMP2, ST3GAL4, AP4M1, GPR108, SIRAL2, RMDN1, SATB1,
CNPY4, CERS6, CDK5RAP1, RAD23A, MKRN2, DCAF1, AKAP12, KAT8, ATP5F1D, EXOSC2, CPEB4, FBXW7, KCTD13, PIGL, GALNT2, TUBGCP6, DDHD2, NOL6, BBLN, NACA, IDH3A, DCTN2, DHX33, SNAP23, RTKN,
DPH7, RPS29, STX18, ATG12, SLX4, ZNF227, FBXO45, ATG14, TBL1X, NUP107, SLC35H1, TNFAIP3, CBFA2T2, TFAP2A, PRPSAP1, TOR1AIP1, NUP85, ATP6V1C2, TTC17, CREB3, RPUSD2, MAGED1, GGCX, ZC3H7A, PTCD1,
TRIP10, POLDIP2, MED12L, GTPBP4, UQCR10, MAP3K3, CCSAP, CWF19L1, ZNF596, HOXA9, MEF2B, ABT1, FBXW8, MTNAP1, PTMS, HNRNPH2, ARHGEF17, METAP2, TBCK, OSBPL7, NABP2, GPR173, EEF1AKMT4-ECE2, RPS26, RPAP2,
ERMARD, EXOSC9, CLCN7, GCLC, FBXO22, ISL2, DEDD2, MGAT4B, ZNF230, ATF6B, PFDN4, CEP135, PREX2, IRX5, DTWD1, AUNIP, SMOX, MTHFR, ZNF70, ETV4, SLC61A1, HPS3, PIGV, IMPDH2, RMND1,
GNAZ, GDE1, KIF15, COIL, STRA6, MAP3K10, BCKDK, DPP9, MRPL11, RNF20, KDM4A, ZFPL1, DHRS1, PPP3R1, NOP56, FRMD7, DOC2A, GLB1L, SAXO2, MRPL43, NCBP2, MYH9, G2E3, UPK3BL1, NTHL1,
ZNF200, DISC1, CHPF, ANKS1A, SLC27A4, SIAH1, POLR2C, SLC27A5, IDH1, PDLIM5, ICE2, GTF3C5, ZNF470, ATP5F1E, CADM4, CNTNAP1, RPL14, MAU2, RND1, PLK4, DDX10, GABPB1, TENM3, SCD5, YIPF6,
ZNF239, SGO2, MTOR, HM13, RPL29, SLIRP-OT1, XRN2, TBC1D16, ETNK2, PLD3, SQOR, POLE4, ZFHX3, ACTMAP, ZFHX2, NSMCE3, TMEM259, HTR5A, TLK2, DR1, KIAA1328, CTNNB1, MTRF1L, DNAJC25, GFM1,
RNF24, STRADA, MTX3, DDB2, MDGA1, DERPC, NME6, DHX8, CACNA1C, LPGAT1, CRAT, SARS2, DUSP1, DBP, TBC1D14, DDX28, PPP4R2, SOX7, GAPDH, THRB, ZNF620, SNRPC, STX16-NPEPL1, TMEM250, FKBP1A,
NDUFB3, GNB1, RAB27A, INPP5J, MCMBP, BARHL1, PTPN12, UNC13B, VMP1, EXOSC10, RRM1, EMP3, MAPK6, PYCR2, RHOBTB3, KATNA1, ARFGAP3, RBMS1, C4orf33, ANKRD37, DENND3, UBA1, RNF121, PDF, ANXA4,
COMMD4, PKMYT1, DDAH2, ENAH, PTPRH, DLL1, SF3A3, RANBP3L, ZNF106, SLC37A3, IFRD2, GPBP1, TMEM260, NPM1, HOOK1, ANAPC5, SRRM2, YIPF5, PRRC2B, CERT1, SNU13, EIF4A2, MTERF1, LAMTOR5, KANTR,
TM9SF4, WASHC5, SFT2D1, EXOC3, IMPDH1, NDUFA13, PSMB7, ERAP1, ABCD3, PRPF4, PIGM, EFNA3, CREG2, NIPA1, JUND, CTDNEP1, CMTR2, MED13, SALL2, ZCCHC9, TRIM41, MED18, CNTD1, ZHX1-C8orf76, SLC35B4,
ATM, MAD1L1, COX16, SLC6A6, FBXO27, SETD1A, TRIP12, EBPL, AJUBA, ZNF35, NDUFAF1, PNRC1, LCA5L, KDSR, TMEM37, ABHD8, STK4, ZNF182, CACTIN, NMB, CAD, ASH2L, MRPL42, INTS12, STK32C,
ROPN1L, SEPHS1, MAP3K13, GMFB, ARHGEF10, ANKEF1, WDR45, TPRN, SH3KBP1, ATP5IF1, PAM, CCDC171, PHKA2, SLC25A36, NCOA2, RPL9, MED22, WDR11, COQ5, ATP23, DCUN1D3, YME1L1, ZNF32, ZCCHC4, CKLF-CMTM1,
ARHGAP8, CLDND2, AKR1B1, POU6F2, EIF3F, ZNF3, SLC24A1, CDC40, DDX39B, USE1, EIF4G3, SLTM, PVALB, DCAF6, SOS1, EIF2D, GATA4, TMEM216, KRABD4, RNF103, MSI2, TCF12, H4C1, COMMD6, ZNF331,
COPS8, MEF2D, HOMER2, GARNL3, CHKA, MYO10, AP2M1, RBMS3, MAPK1, FAM193B, DPH1, SAP18, SPA17, PRXL2A, RNASE4, NDUFB9, BCL10, CCR10, CETN2, PGAM5, KLHDC10, PSMC1, AKAP11, ADO, MFF,
BOLA1, TXLNB, MN1, CDC45, PEG10, ASPH, NUDT19, ING1, LYRM1, CIB2, HMCES, BRF1, SP4, REL, ZNF564, INTS5, TSHZ2, UQCC6, EIF2A, SRP54, ABHD13, TIPIN, TCF3, CDK11A, SPC25,
SLC11A2, APBB2, PTP4A2, ZC3H8, NUDT13, ZNF501, SCRIB, ZNF487, FGF9, DSN1, KLHL18, COQ9, CENPS-CORT, CREM, SKP1, LNP1, C8orf44, DNAJC2, RHCE, TAF6, MTBP, TJAP1, RAD23B, CHD6, APMAP,
SGSM1, HOOK2, ZBTB42, APOLD1, DCAF12, PRKAR1A, TMEM115, ATP6V1E1, GCA, NAV2, PPP1R21, PTRH2, AP3B2, GBA2, LEMD3, NAGPA, APEH, CIZ1, ZNF747, UBR2, CC2D2A, QKI, NIPAL3, CTR9, GOLPH3,
ARAF, CAPZA2, ADAR, KGD4, DLST, PTOV1, SHCBP1, DUSP16, RGL1, IL15RA, PWP1, SRRM5, BORCS8, THEM4, HDAC4, PCDHGC3, RPS27L, CEP76, COA1, INO80B-WBP1, CIAO2B, IL23A, ARFGEF2, JUNB, TERF2,
SMARCD3, RXYLT1, SUMO1, TMEM184C, EIF2S3, HYCC2, FCGRT, LIN7C, NTMT1, FBXW4, PIAS4, FAM222A, HNRNPF, SLC41A1, SIX4, NARS1, IKBKB, ZSCAN9, SOX6, RADX, ING5, BRI3, MTHFD1L, RAB14, LRRC42,
LONP2, ECI2, PRPF18, PSMC2, YJU2, RFXANK, RAB10, AHCY, ZNF395, MED21, DST, PPP1R11, ITPR1, NOP9, MT1X, PNPLA8, AURKAIP1, ZNF133, NXN, CALM1, ARF4, ALG1, CYP2E1, CDCA5, PEX39,
AREL1, MAIP1, SMCHD1, CHTF18, CAND1, CASZ1, PLEC, FLNA, RPSA, P4HTM, CEACAM7, LRP11, COLGALT1, SNAPC3, RRS1, CSF1, SYCE2, MFSD12, DNAI4, ZNF772, MED27, PCSK5, DNAJC27, VMA12, PHF12,
IL5, RGS3, LRP2BP, RNF126, ING3, ACADM, SLC9A6, CHD1, FLVCR1, DLD, GTF3C6, CCDC28A, PTDSS2, PFDN5, FOXD1, CETN3, DNAJC18, GTF2I, C8orf33, COX6B1, IRF2BPL, TAF1D, RPL11, SFPQ, ALDH1A2,
AZI2, RPL13A, C10orf67, SEMA3A, CUEDC2, IPO13, CTDSP2, ZNF431, ITGA1, ANP32E, KIF18A, BRD4, KMT5C, ZNF614, FRMD4B, CCDC40, PLCXD1, HEXB, DNAH14, FIRRM, PSMD1, RHOT1, MRPL12, SYPL1, NUP133,
ISCA2, GATAD2A, DEPDC1B, LATS1, OGG1, WDR90, FAM168B, TMEM203, PIPOX, TPST2, ARB2A, MPC2, TGDS, NAGK, EXD3, LMNA, MRPL39, SPATA7, TMEM245, CHD9, ADISSP, POGZ, UBE4A, TTC4, FAM43A,
COASY, SLC4A8, TAMM41, MATCAP1, RBPJ, TRUB2, ACBD3, MCFD2, PRCC, CCT2, ZNF217, RPS17, RNASEK, PSMA7, DYNC2I1, SLC35A5, WDR83, UBQLN1, SPC24, STX11, ZBTB17, KYAT1, LASP1, CLN3, RHBDD2,
UQCC3, CPNE5, ZNF709, MAP2K1, ARL3, ANKRD28, TNKS2, BOD1, ELL2, MBP, DAGLB, SLC25A21, TPD52, NUBPL, ZNF721, ZNF566, PKM, NFIC, IFT56, STUM, KLC1, SQSTM1, TMEM230, BCORL1, NOTCH2NLA,
SCARB1, PRMT6, TOMM22, USPL1, DECR2, POLE3, MGST2, AP3S2, GRB2, AKAP8L, UNC93B1, C6orf52, PTGFRN, UNK, MALT1, MRI1, RRP36, BBX, DUSP6, KDM5C, TRIAP1, PBX3, GNB2, SPATA33, LCLAT1,
ASXL3, ZNF202, KIAA0586, DEDD, FOXO6, BDNF, ZNF282, TPX2, HOXC4, SPOP, OSBP2, RAD52, SLC9B1, ZNF140, COPE, SLC25A53, TIGAR, YWHAQ, VCPIP1, FOXJ3, NR2C2, GATA6, HID1, SUSD5, MITD1,
TMEM39A, CEBPG, VPS52, CBLL1, PSD3, SPOCK1, MEF2A, ARFGAP1, CENPH, ERCC5, FIGNL1, CD320, TSG101, PCYOX1, KMT5B, ZSWIM8, MCOLN3, ZNF540, ATF7, NDUFA6, NCAPH2, ANXA11, RSPH14, DDX49, SNX3,
RDH14, MMAB, GABPB2, PRKCE, ECPAS, UBIAD1, COPS3, ATF4, KPNB1, MRPL1, NPHP4, UBE2F, CFL1, CHMP2A, CIRSR, ZKSCAN8, RBBP6, GRAMD1A, TBCB, SGCE, ABRACL, KRT8, POLG, ARFGEF1, CABLES1,
TMEM25, DCPH1, DYNC2I2, SH2B3, MIEF1, CDC27, AURKA, PURB, AKAP1, GXYLT1, ZNF354C, HDAC2, BCAR3, CUTA, SDHAF3, SNAP25, ACAP3, IK, SEPTIN1, CDK11B, MINDY1, SCFD1, VRK1, SSB, FBXL14,
NSMCE2, CALM3, PRRT2, C17orf58, PPP2R5C, TMEM121B, NSFL1C, PSMG4, EWSR1, GART, TXN2, CCDC124, RFX5, DDN, ARHGDIA, HDAC11, YWHAH, AIMP2, KIRREL1, SPG7, ISLR2, POLD1, FOXN2, MAP1S, AKT2,
ZNF628, ZNF160, ST7, JDP2, ART5, MSRB2, NEIL3, GALK2, TAF2, KRT80, STX5, LMF1, MMACHC, MCM7, GBA1, GSKIP, RPP21, ZNF43, ZFAND3, COMMD10, ATP8A1, TSC22D1, FAM86B1, FASTKD5, ASAH1,
SMIM8, LRRFIP2, GPX1, VPS51, NOC3L, PIGBOS1, TMEM242, ZNF678, TRIP4, MMP25, RBBP5, COQ6, OAT, HNRNPL, ARID5B, DTYMK, ACYP2, HIPK2, MNX1, SIN3B, SOCS5, URB2, TBP, IFT25, CFDP1,
ZNF615, USP31, GATB, YWHAE, LRRC71, WTAP, RPL37, RNGTT, RNF14, BCL7C, RPL36, UPP2, FIGN, PGGT1B, SMAD3, CLHC1, TSPAN9, MEPCE, STPG1, MED26, APOO, TAOK2, HTRA2, ZCCHC2, SRP68,
BICRAL, LARP1, HARBI1, PLEKHG5, MECOM, SDHAF1, TAB2, ATF7IP2, UBE2L3, CLDN6, CDC123, MAN1C1, DEK, IL17RA, NID1, SEC62, TM7SF3, DFFB, HLCS, OGFRL1, GTF2B, SMARCE1, ADPRM, BUB1B, C1orf53,
EIF3M, NKAPD1, EDF1, BRCA1, NPC2, HIPK1, COA8, DIP2C, GINS3, ZIC2, SFXN5, ZBTB14, TMCC2, ANKRD54, NOG, CWC25, LAYN, NUCKS1, ERCC1, FTSJ1, MTMR14, ENTPD8, STN1, SMPD3, CALD1,
ALG13, NOL10, GTPBP3, TOP3B, SLCO4A1, ZDHHC4, FASTKD3, STX4, THAP4, PELI3, METTL26, UBFD1, WDR83OS, GCHFR, RECQL5, ZNF268, TRPM6, BCL7B, COPS7B, TBXAS1, LPIN3, MAPKAPK5, MAP3K7, HAX1, ZNF175,
ZMAT3, CITED1, STX3, KCNQ4, KIAA0513, HSP90AA1, RNF220, RMC1, SPRED2, TOMM40, TMA16, RBFOX2, PLEKHM1, PARS2, RSPH4A, SIAE, SAYSD1, RBM19, MAP1LC3B, AP3D1, TYMS, RNF139, RPS7, L2HGDH, DGKA,
ZRSR2, IFT38, QNG1, STAM, ZNF485, STX7, IDH3B, MRPL24, FAM20B, STARD7, TOR1B, METTL17, ZNF180, HEXA, SPAST, IFTAP, COMMD3-BMI1, SIK3, FANCE, RBM23, BMP7, ARMC2, NDUFA12, SESN1, BCKDHB,
TIGD2, ALKAL1, MRPS14, HERC6, ECD, VCL, ATP6V1G1, EEF1E1-BLOC1S5, ZNF593, CEMIP2, PRR34, SMAD6, NUDT3, MAN1B1, ZNF554, ATG4A, MAP3K21, LRRC46, CFAP53, DMAC2, PPP2R1A, CSNK1D, C1GALT1C1, GTF3C3, SAR1B,
MCF2L2, FYN, TJP3, WDR31, CD37, CHST11, SMAP2, GPRASP3, RRP1B, KRABD3, CREB1, ARHGEF1, HSPA1A, RBM25, MRTFB, ATAT1, SMIM20, VANGL2, CLASP2, ZNF318, C1orf21, LEPR, SOX8, TRAPPC2, C11orf24,
PRKACA, BMI1, PCID2, HNRNPA0, RAG1, EPN1, PRPF40B, PSMD6, PIBF1, NIPSNAP3A, DGUOK, CASP10, HSD11B1L, RPS18, TEX10, TGFBR3, JTB, OXLD1, GOLM2, EIF3E, CS, ZNF16, FOXM1, ZHX1, SIRT3,
PLEKHM3, YKT6, ZNF677, SEM1, ELAVL1, NR2F2, RBMX, MCCC2, RNF215, LIPA, ERBIN, MYLIP, ANKRD24, YTHDF3, RTN3, ING4, MTRR, FRAT1, SNPH, SLC7A6, COMMD3, CPNE1, IRF8, SRM, ZNF304,
EEF1AKMT3, INTS14, TEX19, THAP1, FAM133B, TIAM1, CLSTN1, SNX16, ZNF558, HMGB1, DNAJC6, AADAT, RIOK2, NBPF9, DUSP5, GLG1, PHRF1, CBX4, WDR74, NFIL3, FAM110A, DIABLO, LITAF, ZNF276, MIER1,
SARAF, TAF3, ZNF668, HAPSTR1, PDCD6IP, CES2, C1orf159, MTMR9, SLC39A1, HMGA1, ROBO3, ADRM1, DLEU1, SH3D19, MFN2, MBOAT2, TIMCC, ZFP30, RNF214, TBKBP1, CARMIL2, MAGT1, MRPL20, RBM12, RDM1,
PLXNC1, SPACA5, STEAP2, FPGS, TSEN34, IZUMO4, RRP15, NCAPD3, PFDN2, DNAJC1, FARP2, SAXO5, SCO2, FAM76B, PPFIA1, EIPR1, SCO1, MRPL17, TULP4, RIMOC1, TPM1, ACBD7, WDR25, CREB3L4, LGALS1,
SPAG4, ATG3, USP40, KLHDC9, OSBPL2, TRUB1, DPM3, SLC22A11, TMUB2, ENOSF1, HSPBP1, GLMN, WDR76, TIMM29, SLC71A3P, UBN2, SCN1B, MCRIP2, NME7, LEO1, CYCS, UBXN6, TAPBP, FXYD3, ASTE1,
KIF26A, SCRN3, PMEL, SNX2, ZBED6, CPSF4, MYL6, TTLL11, SLC39A3, CEP112, UBE2I, NFKBIA, DDX19B, CEP57, PLA2G15, PRUNE1, HOXC5, ADPGK, GINS1, CFAP70, TNPO1, RPL22, SCAND3, RAI14, TAF5L,
UBE2R2, AKAP10, JMJD4, PTPA, CORO1C, PPIG, BKGD, ZNF280D, CRYZ, C22orf46P, NME1, POLR1D, MYO3A, ZNF490, SPOCD1, PRKAB2, SPINT2, TCEA2, RESF1, MAGOH, DPP3, FAM177A1, EN2, SLCO4C1, CDON,
PRH1, THBS4, TEDC1, METAP1, RTCA, SLC38A10, MTG2, SLX9, CCDC28A-AS1, LARP4, DENND6B, C2CD5, TLX1, DYNLT2, HOXB5, PNPLA7, MRO, TMEM101, RASSF7, WARS1, ETFRF1, ZNF256, ARPC5, NTN1, ADA,
CNNM2, SETD5, CDC26, TRMU, B4GALT3, MRPS28, PANK3, ESYT2, PPCDC, WDR93, AKTIP, PSMD4, SPAG9, MRM3, AIFM1, DFFA, SFSWAP, CHMP4B, KLHL42, ZNF335, ATG101, ZNF37A, ZNF460, GPATCH8, SUGP1,
TK1, WTIP, ATP6V0C, VGLL4, SETDB1, GFER, TRIM56, ZFPM1, RBM27, CGRRF1, ALKBH3, WASHC2A, CEP41, TTC21B, NDUFAF2, WWTR1, AK2, TAF9, LIN7B, CDADC1, TRAM1, TMEM200B, MKRN1, EXOC1, SLC17A5,
BMERB1, TZMP1, KMT2A, SMIM1, MFSD1, PRKD2, PRRC2A, FAM167A, TBC1D19, NUBP1, VPS4B, ZNF608, SAMD10, INO80B, APPBP2, MAP3K8, RAB11FIP5, C7orf25, LY6K, PEPD, COX14, GSTCD, NUDT5, C9orf72, VMAC,
HELB, CREBL2, EEF1AKMT4, FOSL2, MFAP1, ZNF471, KPNA5, TBC1D15, FBXW9, ISYNA1, TRIM33, TNRC6A, ZFYVE9, TGFB1, PSMD13, RPS16, MRPL58, PHYHIP, AQR, RPS28, AGPAT3, AUP1, MRPL28, RPS27A, AHCYL1,
SDC4, ZSCAN18, PAK1IP1, IFI30, STK36, RAB27B, NEK11, BRD1, PTK2B, UTP4, ATP9B, ZNF221, RBM12B, RBM39, ZNF576, TMEM147, VAMP8, TRMT61B, FKBP5, DNAJC25-GNG10, HDAC5, RAB24, PPP2R3C, FAM149B1, B4GALT2,
NFKB2, EIF2AK4, SHPRH, LGALSL, FDX1, DARS2, ATP2C1, NAA60, MCM10, PRPF6, PRR14L, SLC38A7, LPCAT1, ZNF181, RAE1, RPS3, RRAGC, NKAIN1, NCOR2, ABHD12, CCDC191, CHRAC1, MORN2, C9orf43, BEX3,
PNP, NRF1, LTBP1, ZNF839, RPL5, RPS19, MBD2, RNF150, GALNS, SLC25A38, STT3B, CENPQ, NFE2L2, NEMP1, YWHAB, SMIM12, ERI2, CCDC85C, CCDC146, TCF25, KPTN, SLC35B2, THAP7, USP15, LSM6,
SMIM13, TRDMT1, DUS1L, DIS3L2, DOT1L, GULP1, MED4, CEP104, HACD2, PIGB, CCDC175, TPCN2, HNRNPA2B1, PARVA, MATCAP2, DGAT2, NCKAP1L, RPS3A, BCAS3, NDUFC2-KCTD14, NPAS3, PDLIM1, HEBP2, UNC45A, KIF9,
PIGG, ODF2, NDOR1, BBS1, CHAF1A, OTULIN, RERE, REEP3, TMEM200C, PAQR9, RINT1, ATXN2L, ANKRD17, EXOC4, ESRRA, GMEB2, PEF1, FRAS1, BRWD1, WDR12, ELOVL6, NUDCD3, NDRG4, NAA38, STK16,
TPT1, PINX1, SHARPIN, P4HA1, ESYT1, POLD2, WDHD1, ZRANB2, RAB7A, PRIMPOL, DHX37, CCNDBP1, KCTD5, MYH10, VIPR1, ITGA7, RNF187, CYREN, GLOD4, C6orf89, SNRPA, C19orf53, VPS8, MDK, BCL11A,
CDCA7, TMEM11, SEC31A, DDI2, JMJD8, MARK1, IQCH, SRRT, EPB41L2, CPOX, RAB1A, CHCHD1, LRRC20, RPS20, SLC25A6, USP54, RBM42, GPCPD1, KIF27, ERCC2, WASHC2C, DACH1, BLZF1, CHMP7, ZNF17,
PKNOX1, KLHDC3, BAG5, ERGIC1, SSX2IP, AP3S1, ZFYVE1, BFAR, TRAF6, FRS3, ALDH6A1, DNAAF5, TMEM161B, ZNF641, ZNF195, POLQ, LIG4, TENT4B, GGCT, EMC1, ATP7A, TANGO2, KLHL21, LMAN2, VCPKMT,
ATE1, FAM13C, SEMA6A, DYRK1A, PARP14, GPT2, AIG1, R3HCC1, MED6, LRIG3, CHTF8, SYNM, DIMT1, DZIP1L, MTX2, TTLL13, SATB2, TBC1D5, DMAC2L, LTN1, SAPCD2, PRIM2, MYDGF, VPS9D1, AQP11,
AK6, EOMES, RFC1, NECAP2, GUSB, LMOD1, ISG15, ATAD2, ZNF646, SLC36A4, MAP4K1, OTUD4, RANGAP1, UBOX5, CCN1, ZNF821, NDUFA2, TMEM208, FAM241B, AQP7, NDUFS2, PRKCSH, PSEN1, FSIP1, USP22,
TWNK, PIK3AP1, HDDC3, GFRA1, CDC42BPA, LBHD1, SSTR5, SLC15A4, GET4, PEX11A, MAF1, EMX1, MPP1, ZNF574, UBXN11, ALG10B, ILK, RP9, EPM2A, VIRMA, C12orf43, SOX12, UBTD2, ZMAT2, STARD3,
ZNF30, KAT2B, RPL23A, NPNT, PHIP, USP30, BMAL1, MMUT, CAPRIN2, ACBD5, MLLT3, SLC16A11, STAM2, ITFG2, ATG16L1, ZNF780A, CDIP1, ATP6V0E2, CCDC157, ZNF770, HOMER1, CDC42EP4, SEC13, ERBB3, OSBPL1A,
NTAN1, SYCP2, UBR1, FBXO36, CDH24, DAAM1, PGS1, POLR2J3, ALG10, PIH1D2, RAB21, RNF217, NELL2, OBSL1, NKAIN2, SYNPO2, FBXO31, MYCBP2, C19orf48P, ATP5MC3, TBC1D4, ZBTB4, RRAGA, ATPAF2, CNOT6,
RWDD2B, ZNF704, GTF2H1, CENPF, SETBP1, ZSCAN5A, C12orf60, KCNJ2, TNPO2, DNAAF11, DNAJB5, GABBR1, CENPL, CDK1, VARS2, DNAJC7, AKT1, ATP5MF, FBXO38, CNIH4, C1orf216, ZNF514, EMC7, SH2B1, WBP11,
CCNC, DNAJB2, GMNN, APC2, EXOSC6, PGAP1, RUSF1, SPRYD3, PKD1, SEPTIN10, FAM111B, G3BP1, ATP2B4, CCDC86, CELSR1, PLCXD2, GNA13, MARCHF7, DDX1, STK25, STMN3, QTRT2, ZNF543, KANSL1, GID4,
PROX1, UBE2E1, NDUFB6, NOL12, UNC50, GJA1, COPS4, EFHD2, GNAS, DDX51, NDUFAF7, EIF2B5, ZNF581, CD164, SF3A1, XPO6, MTERF4, CHD2, DNMT3B, CCDC25, FAM227B, OSGIN1, TUBB4B, NARF, ISG20,
EYA1, ZMIZ1, GLI3, TTI1, EIF3K, BOLA3, SNRPB2, CMC4, MSTO1, CDC42, IL20RA, KPNA2, SMU1, LRRC27, ZNF597, MOB3A, LTBP3, KLRK1, ZNF263, MRPL3, INTS2, THUMPD3, PSMF1, CENPT, BCL2L13,
GATAD1, AXDND1, MTA2, FGGY, PJA2, ZNF26, CCNE1, SEC23A, ATP6V0B, OXCT1, CDK18, HNRNPR, STUB1, CCDC107, ETV5, WDR26, YWHAZ, ZNF561, ANGPTL6, PRKAA1, KLF13, SPECC1L, CDKN2A, APOBEC3B, CNOT6L,
MGA, STAT1, BAZ2A, CENPS, NIPSNAP2, CDK2, RPL17, ADNP2, CCDC9, RALB, HERC4, TAOK1, PHLDB1, CYP2R1, CENPW, MFAP3L, SLC16A6, ANKRD18B, SMARCD2, CEP95, GNAL, CYB561D1, BCCIP, EFHC1, ZNF570,
KCNB1, GTF2IRD1, ANKRD27, PARP6, SLC19A1, CPLX2, ZNF569, AASS, ZNF429, TEDC2, LSM5, EFL1, ATP5MF-PTCD1, C1QL1, CCNI, CNIH3, CYB5A, ETV6, CCDC22, KHDC1, HRAS, CUL4A, CABP1, TGS1, PLCD1,
MYORG, CCT6B, CZIB, MRPL10, CDH2, NRM, HECTD1, VPS50, RANBP1, MCC, SAP30, DLK2, EIF2B3, XTBD1, ZNF609, ZNF526, ANKLE2, MYO9A, FUS, MDFIC, DOP1A, IPO11, ZNF649, SLC35D4, TACO1,
MASP2, ABCA3, HDAC7, GGA1, GCFC2, CELF1, FZD2, NGRN, STAT3, DESI2, GNL3L, DHX36, MARCHF8, PTGER1, HDGF, TNKS, RANBP6, CCDC192, BCL3, RAB6A, AAMP, API5, LMTK2, TTC19, ZNF552,
ZNF251, DNM2, CCDC137, KIAA1143, BCL2L2, CASP3, WDR53, TLN1, GSR, HAUS8, OXA1L, B4GALT5, SMAD2, ADAT2, EIF4G1, VPS16, PPM1H, GPHRA, DNAJB6, NOTCH1, ZNF500, ZKSCAN5, NDRG2, DLC1, TMEM41A,
CORO1A, NDUFC2, NDUFA10, TMEM198, ASXL1, ABCA7, DHX57, LEPROT, DCUN1D4, LIAS, SRRM1, MPHOSPH6, POU4F1, CD72, PTPN13, AGPAT4, DNAJB12, NDUFC1, C14orf39, CEP57L1, MCOLN1, CUX1, PPP1R3E, HPS5, MCOLN2,
MCCC1, ATP6V1C1, PAAF1, UMPS, SELENOF, TMEM68, MTHFD2L, MRPL30, TYW5, ZNF780B, PPP1R14C, MRPS35, AP1G2, METTL15, TOMM70, RHOF, EMC4, COMMD8, ZNF121, CRK, ARPP19, SLC9A1, DGCR8, POLR3B, GRM3,
PCLAF, POLR2A, ATG4B, DNM1, COQ7, USP48, AAK1, DDX6, ZCRB1, DDX27, APRT, GLA, NRG2, PAN2, BCAR1, NDUFA7, CC2D1B, CDC25B, HGSNAT, CCDC117, FHIT, CIMAP3, TBPL1, MAN1A2, NUP62CL,
WAC, SPRYD4, DDX41, RTTN, MTCP1, NRP1, COX7A2, ACHE, VAMP7, FNTA, PRDM15, ZCWPW2, EHHADH, HOXD3, CXorf58, SEC14L1, NUF2, CCDC91, EXOC6B, SOCS4, PUS10, ZSCAN20, NBPF11, DGLUCY, FAM120B,
ANKIB1, COP1, UROS, RGP1, TMED3, ERCC8, DEPTOR, PTK6, ZHX3, CHMP3, PIK3R1, IRF9, GK, PRR4, AP3M2, ADAMTS9, U2SURP, CSTF1, COQ10A, PDS5A, RARA, KDM3A, WDTC1, TVP23B, METTL9,
TAF11, SMG1, CRBN, PAWR, BRPF3, MTFR2, GPR158, SECISBP2L, SOD2, ATXN2, EXOSC3, RAP1B, USP33, CFAP263, SAR1A, PCSK2, TNPO3, SNRPD3, B3GNT8, CKLF, MAGOHB, KLHDC2, EPB41, ECE2, PCDH7,
GCNT2, DYNLT2B, LRRC8D, ADCK1, ELP3, RBMS2, HMOX1, R3HDM2, CFAP20, PARN, RNF38, PRPF31, KLHL12, NBPF3, RPL17-C18orf32, PUSL1, ABCB10, DDX5, SH3GL1, RAD17, SKIC2, DAZAP1, ELP5, LZIC, NRBP1,
SSU72, CCDC77, ARMC8, NAGA, SPHK2, ZNF48, HIKESHI, POLR2M, ZNF232, CAMSAP2, CLPB, RAD9B, PICK1, TIMELESS, LHPP, H3-3A, ARVCF, NDUFB2, RNF44, MCM4, UBTF, PTPN4, GNG8, ACTN1, SELENOH,
THG1L, REX1BD, CDK10, ARHGAP24, MXD3, RPS11, TPRKB, HERPUD2, ITSN1, WIZ, TXLNA, FAM193A, TASOR2, RNASEK-C17orf49, LMNTD2, MEA1, AHSA2P, RNF145, ATN1, RAB8B, MBNL3, EBAG9, ZNF205, USP13, SLC25A10,
SUMF1, SLC39A13, RGS9, PEMT, ERCC4, INSR, PKP2, ZNF2, PPFIA3, ZBTB26, PPP2CB, PLEKHA3, ZEB2, AARS1, UBE2A, MACO1, IARS1, DYNLRB2, PBX2, CACYBP, MYL12B, SGK3, TGFB3, RASSF2, TTPAL,
NLK, TRIM35, CACNB3, LAGE3, TRIB3, OLA1, EPM2AIP1, STOML2, DYRK2, SLC30A3, BLOC1S1, DPP8, TRAPPC9, LIMK2, CHMP1A, EEA1, SALL1, DNAAF6, ZFP14, TMED1, RPS13, SZRD1, RPL7A, LRP5, DDX23,
GINM1, IGHMBP2, KCTD16, NOXA1, RAB35, ATF7-NPFF, DPF2, ABR, GINS2, MVK, LYST, KLHL32, EARS2, UNC5A, CAMLG, ZDHHC2, CAST, MRTO4, SMURF1, NBPF14, MXI1, SPTLC2, GALNT6, COX8A, TBL3,
ATXN7, ANKRD46, TM7SF2, FAM151B, MPI, CILK1, MRNIP, DTWD2, PRELID1, ARHGEF19, RHOC, MEMO1, RFT1, PCBP2, KDELR1, MRPL44, HPF1, MKLN1, NPAT, METTL3, PNKD, NCOA4, C6orf132, MPST, POGLUT1,
NBPF12, HDHD5, ALDH5A1, ST3GAL2
